Organism: Homo sapiens
Source: TransmiR v3, literature

Repressed microRNAs (6):
- hsa-mir-503: JeKo-1;Pfeiffer;SUDHL-2, ChIP; PMID 31822509
- hsa-mir-100: A549, ChIP; PMID 29679612
- hsa-mir-99a: A549, ChIP; PMID 29679612
- hsa-mir-96: feedback loop; HBL-1, ChIP; JeKo-1;Pfeiffer;SUDHL-2, ChIP; PMID 25742700, 30076183, 31822509
- hsa-mir-33b: JeKo-1;Pfeiffer;SUDHL-2, ChIP; PMID 31822509
- hsa-mir-99b: A549, ChIP; PMID 29679612

Transcription factor: PRMT5 (protein arginine methyltransferase 5)
